# Tetrahexosylceramide (d18:1/26:1(17Z))

Organism: Homo sapiens
Source: Harmonizome dataset HMDB Metabolites of Enzymes
Set type: metabolite
Association: protein-metabolite associations by manual literature curation
Measurement: association by literature curation

Genes (57):
ABCA7, ACER1, ACER2, ASAH1, ASAH2, ASAH2B, B3GALT5, B3GNT5, CD1A, CD1B, CD1C, CD1D, CD1E, CERS1, CERS5, CERT1, CPTP, ENPP7, GALC, GBA1, GBA2, GBGT1, GLTP, GLTPD2, GM2A,
GPAA1, KLRB1, LBP, NPC2, PIGA, PIGB, PIGC, PIGF, PIGG, PIGH, PIGK, PIGL, PIGM, PIGN, PIGO, PIGP, PIGQ, PIGS, PIGT, PIGU, PIGV, PIGW, PIGX, PIGY, PIGZ,
PLEKHA8, PLEKHA8P1, SMPD1, SMPD2, SMPD3, SMPD4, UGCG

Link: http://www.hmdb.ca/metabolites/HMDB04965
